Therapeutic Target Database, successful target

Drugs by highest clinical status
Approved: Dronedarone (blocker)
Phase 2: BMS-919373 (inhibitor)
Phase 1: IQB-9302 (opener); XEN-D0103 (inhibitor); BMS-394136 (modulator); XEN-D0101 (modulator)
Preclinical: T-226296 (blocker)
Terminated: Zatebradine (modulator)
Investigative: N-Phenethyl-2-(toluene-4-sulfonylamino)-benzamide (inhibitor); 2-morpholino-2-phenyl-1,1-di(pyridin-3-yl)ethanol (inhibitor); 2-morpholino-1,1,2-triphenylethanol (inhibitor); S-9947 (blocker); DPO-1 (antagonist); 2-morpholino-1,1-di(pyridin-3-yl)hexan-1-ol (inhibitor); 2-phenyl-1,1-di(pyridin-3-yl)ethanol (inhibitor); RS-100302 (blocker); N-Benzyl-2-(toluene-4-sulfonylamino)-benzamide (inhibitor); 3-(benzyloxy)-2-(4-chlorophenyl)thiazolidin-4-one (inhibitor); 2-morpholino-1,1-di(pyridin-3-yl)octan-1-ol (inhibitor); NIP-142 (blocker); 3-methyl-2-morpholino-1,1-diphenylbutan-1-ol (inhibitor); XEN-D0104 (opener); 2-phenoxy-1-(2-p-tolylthiazolidin-3-yl)ethanone (inhibitor); 3-(4-methoxybenzyloxy)-2-phenylthiazolidin-4-one (inhibitor); 2-amino-2-phenyl-1,1-di(pyridin-3-yl)ethanol (inhibitor); clofilium (blocker (channel blocker)); 4-(4-phenoxybutoxy)-7H-furo[3,2-g]chromen-7-one (inhibitor); [14C]TEA (blocker (channel blocker))

Function: Forms tetrameric potassium-selective channels through which potassium ions pass in accordance with their electrochemical gradient. The channel alternates between opened and closed conformations in response to the voltage difference across the membrane. Can form functional homotetrameric channels and heterotetrameric channels that contain variable proportions of KCNA1, KCNA2, KCNA4, KCNA5, and possibly other family members as well; channel properties depend on the type of alpha subunits that are part of the channel. Channel properties are modulated by cytoplasmic beta subunits that regulate the subcellular location of the alpha subunits and promote rapid inactivation. Homotetrameric channels display rapid activation and slow inactivation. May play a role in regulating the secretion of insulin in normal pancreatic islets. Isoform 2 exhibits a voltage-dependent recovery from inactivation and an excessive cumulative inactivation. Voltage-gated potassium channel that mediates transmembrane potassium transport in excitable membranes.
Class: Voltage-gated ion channel
Synonyms: Voltage-gatedpotassium channel subunit Kv1.5; Voltage-gated potassium channel subunit Kv1.5; Voltage-gated potassium channel HK2; Potassium voltage-gated channel subfamily A member 5; Potassium channel Kv1.5; HPCN1; HK2; 02-Sensitive Potassium Channel Kv1.5
Gene: KCNA5
Target: Voltage-gated potassium channel Kv1.5 (KCNA5)
